Organism: Homo sapiens
Source: Enrichr library Rummagene transcription factors
Set type: gene sets mined from supplementary tables of open-access papers
Resource: https://rummagene.com/

Genes (213):
CANX, U2AF1, H1-3, TNPO1, TOMM40, HNRNPA2B1, MTHFD1L, ILF3, AFG3L2, HNRNPA3, SPRR2E, CKAP5, G3BP1, PMPCB, RPS26P11, ZNF326, CSDE1, FAM120A, SARS2, PDHB, UPF1, LTF, DHX30, FRYL, GSDMA,
AP1M1, SUCLA2, CHCHD2P9, HNRNPK, BCLAF1, ACACA, MBOAT7, RPS26, NSDHL, ELAC2, SSBP1, TARS2, MRPL1, XRCC6, BUB3, GGCT, CISD2, SRRM2, NCOA5, MAT2B, RHOA, BRI3BP, TMED9, H1-5, RBM4,
COX5A, BZW2, YBX3, GCDH, FAM133B, SYNCRIP, CASP14, TIMM50, SPTBN1, NUP54, SPRR2D, NACA, SAFB, CAPRIN1, SPEN, RFC3, DNM2, FAM133A, H1-2, PTPRF, TRA2A, EIF3C, OSBPL8, MSI2, HMGB2,
AARS2, DYNC1H1, RPL14, TMEM33, SUCLG2, NIPSNAP2, IPO4, EPRS1, MRPL11, LONP1, BCAP31, COPG2, PCNA, UBAP2L, SCCPDH, TCOF1, SUCLG1, RPS17, SPRR2G, CLPTM1L, SCFD1, RPL15, YTHDF2, DLD, HMGN1,
HAL, CHCHD2, LGALS9C, ACADM, BCAS2, H1-0, COPG1, CLPX, MRPS22, GRSF1, PRRC2C, NUP155, IDH3B, RBBP6, IDH3A, SPRR2A, CDV3, MTHFD2, DOCK2, ATP5PB, ALDH18A1, ACTG2, HAT1, MTA2, GNL1,
SBNO1, IGF2BP3, CTSG, VWA8, RBMS1, ILF2, EIF3CL, ALOX12B, NUFIP2, H1-4, SON, TRIM56, LRPPRC, MOV10, IGF2BP1, ACSF3, RBM12B, RFC4, EIF4G2, TTN, FXR1, TUFM, PSMD14, RPLP2, PRPSAP2,
RPS8, VCP, MRPS9, SRSF6, NEK7, APOD, MMUT, ACTL6A, ETFB, HNRNPR, AIMP2, PRRC2A, YBX1, AGK, SPRR2F, CSE1L, RPS15, RRBP1, ALDH4A1, NCLN, HSD17B10, STAU2, GANAB, CAD, HM13,
DAZAP1, PC, RPS4X, IDH2, RANBP1, GRHPR, VARS1, STRBP, SLTM, HADHA, PCCA, SF3B2, TOP2B, VAPA, RBMX, LGALS9, NXF1, HNRNPL, LGALS9B, RPL21, SLIRP, HINT2, DERL1, GALNT2, MRPS31,
TOP1, RPL29, RIF1, TGM3, PAICS, OAT, AGPS, MBNL1, SPRR2B, ATXN2L, MCCC1, SRP72, NCAPG

Gene set: PMC7906601-elife-62470-supp4.xlsx-Table S7 MS And siRNA KD-Supplementary File 4 Summary Of HIV-1 Splice Variant Interactome MS Data And siRNA KD Expression Changes Data Related To Figures 2 And 3 AR
Study: PMC7906601
